Organism: Mus musculus (genes given as human orthologs)
Source: ChEA3, ENCODE ChIP-seq library
Content: genes bound by the factor in one ENCODE ChIP-seq experiment

Putative targets (581):
ABCB6, ABCC5, ABHD2, ABHD5, ABI1, ABI3, ABT1, ACOT2, ACP6, ACSM1, ACSS1, ACTR1A, ACTRT3, ADAM10, ADAMTS3, ADAMTS8, ADCY10, ADNP2, ADRM1, ADSS1, AFF1, AFF4, AGBL5, AGFG1, AGRP,
AHR, AK8, AKAP14, ALDH9A1, ALOXE3, ANG, ANKK1, ANKRD28, ANKRD33B, ANKRD36, ANKRD40, ANKRD55, ANO10, ANXA7, AOX1, AP2M1, APPL2, APRT, ARHGDIB, ARHGEF12, ARID1B, ARL14, ARL5C, ARMC7, ARRB2,
ARSG, ARSJ, ASAP1, ATP23, ATP6AP1, ATP6V0C, ATP6V0E1, ATPAF1, ATRAID, ATRNL1, B3GNT2, B4GALT1, BAG1, BCL2L11, BICDL1, BLMH, BRMS1L, BSDC1, BTBD19, BTC, BTN1A1, BTNL10P, C1QTNF1, CACNB3, CAD,
CALM2, CAPN8, CAPN9, CASK, CASP12, CASP4, CBL, CCDC107, CCDC97, CCR3, CD226, CD276, CD68, CD69, CDC42EP3, CDC42SE2, CDH10, CDH12, CDH7, CDKN2C, CEBPB, CENPU, CEP120, CEP55, CEP76,
CFAP20, CFAP210, CHMP5, CHMP7, CLCN7, CLDN11, CLIC5, CLK1, CLK3, CLTC, CLYBL, CNGA4, CNIH2, CNOT2, COG5, COQ5, CORO1C, CPB1, CPT2, CPXM1, CRISP1, CRYL1, CTDSP1, CTNNA3, CTSB,
CUEDC1, CUTA, CXCL3, CXCL5, CXXC1, CYB5A, DBF4, DCTPP1, DENND1C, DENND2C, DEPDC5, DGAT2L6, DHX29, DHX35, DHX57, DKKL1, DLEU2, DMPK, DMWD, DNAJA2, DNAJC28, DOHH, DOK1, DOK3, DOK4,
DPF3, DUS3L, DUS4L, DYNLL1, DYNLT4, E4F1, ECT2, EEF2K, EEIG2, EI24, ELF1, ELL2, ELMO3, EMC9, EML4, EPC1, EPDR1, ERBIN, ERGIC1, ERV3-1, ESD, ESR1, EVA1B, EZR, FADS3,
FAM107B, FAM219B, FANCE, FBXL17, FBXO31, FDPS, FGF11, FLOT1, FNTB, FRY, FTH1, FUZ, GABBR1, GADD45G, GALNT4, GALNTL5, GAS2L3, GBGT1, GBP1, GBP3, GCLM, GDF5, GIN1, GLO1, GLTPD2,
GMNC, GNB1L, GNGT2, GOLGA5, GPAT3, GPATCH11, GPHN, GPR174, GPS2, GRB10, GRM4, GSR, GSTM4, GSTP1, GTF2H2, GTF3C3, GTPBP2, H3C6, H4C8, HACD4, HAUS3, HEATR5B, HERC1, HES7, HEXIM2,
HID1, HIPK3, HS6ST1, HSH2D, HYAL2, IBA57, IDH3A, IER3, IFNE, IGF1, IKBIP, IL20RB, ILF2, ING4, INTS8, IRGQ, IZUMO1, JAK1, KAT2B, KATNAL1, KCNRG, KCTD5, KDELR2, KDM2B, KDM6A,
KDM8, KIF27, KIF5B, KLHL38, KNL1, KRT10, KRT26, KSR1, LAMC1, LAMP2, LANCL1, LASP1, LGR5, LOXL3, LPAR6, LPIN2, LRRC52, LRRFIP2, LSP1, LST1, LTA4H, LY96, LYG1, M6PR, MAFG,
MAGOH, MAP4, MAST2, MBOAT7, MCU, MED25, MED7, MEMO1, METRNL, METTL3, MGAT4C, MIR103A2, MIR106B, MIR148A, MIR25, MIR30A, MIR744, MIR760, MIR93, MKI67, MLEC, MLST8, MMADHC, MMP13, MMP27,
MMP9, MNS1, MOCOS, MORN2, MPZL2, MRC1, MRPL24, MRPS18B, MRPS6, MSH6, MSTN, MT3, MTA3, MTPAP, MTR, MTREX, MYCBPAP, MYH9, MYL12A, MYL12B, MYNN, NACA, NAV1, NCK1, NCKAP1,
NCOR1, NDFIP2, NDUFB10, NDUFS7, NEBL, NEURL1B, NF2, NFAT5, NHLRC4, NMS, NOL11, NOTCH3, NPHP1, NPRL3, NRXN2, NSMAF, NT5C1A, NT5DC1, NTN3, NUDT12, NUP153, NUP210L, NUPR1, OMA1, P2RY12,
PAFAH1B3, PALM, PARK7, PARL, PARP1, PATJ, PAX9, PCGF2, PDK1, PDK3, PF4, PFDN5, PGP, PGRMC2, PHLPP2, PHOSPHO2, PI16, PIGQ, PIGS, PIGZ, PIM1, PITHD1, PKD1, PKD2L2, PLA2G6,
PLCL2, PLD2, PLEKHG2, PLEKHH3, PLEKHO1, PLG, PLIN3, PLPP1, PLS1, PLXDC1, PNPLA8, POC1B, POLG, POLN, POLR1A, POLR1C, POLR3E, PPBP, PPIB, PPIP5K2, PPM1K, PPP1R10, PPP4R1, PPP4R3A, PPP6R3,
PRDM1, PRDX1, PRDX3, PRKCD, PRKCE, PRMT5, PSMA5, PSMB3, PSMC3, PSME3IP1, PSME4, PSMG2, PTCD3, PTEN, PTP4A2, PTPRCAP, PTRH2, PXT1, RAB11A, RAB13, RAB26, RAD23A, RARS1, RASAL1, RASGRP3,
RENBP, RHAG, RHBDF2, RIPPLY1, RIT1, RMRP, RNASE4, ROCK2, RPS2, RPS6KA2, RPS6KA6, RPS6KB2, RREB1, RS1, RSPRY1, RTN3, RTN4RL2, RYR1, SACM1L, SAFB, SAFB2, SCML4, SCRT1, SDS, SEC14L1,
SEMA4B, SESN3, SFRP4, SGF29, SGSH, SH2D7, SH3BP2, SHKBP1, SIMC1, SIRT4, SLC12A8, SLC16A3, SLC16A6, SLC22A4, SLC25A31, SLC25A40, SLC26A1, SLC26A11, SLC2A9, SLC30A1, SLC34A3, SLC35D3, SLC35F5, SLC38A2, SLC40A1,
SLC43A2, SLC44A1, SLC46A1, SLC47A1, SLC48A1, SLC5A10, SLC5A3, SLC5A6, SLC7A9, SLCO4A1, SMAP1, SMARCC1, SMARCC2, SMG6, SMIM3, SMU1, SMUG1, SNHG9, SNORA5C, SNORA64, SNORA78, SNORD17, SNORD67, SNRPC, SNX9,
SOCS1, SOD2, SORD, SPATA21, SPATS2, SPG11, SPTA1, SPTSSA, SRA1, SRR, ST3GAL2, STAR, STARD10, SUFU, SYNJ2, SYPL2, TAB1, TAFA2, TALDO1, TANK, TAX1BP1, TBC1D15, TBC1D2B, TBCEL, TBL3,
TBXT, TCP11L1, TENT5C, TFE3, TGFA, TGIF1, THRA, TIA1, TIAL1, TINAGL1, TIPARP, TMCC2, TMEM185B, TMEM37, TMEM86B, TMEM9B, TNP2, TNPO2, TOMM5, TOPAZ1, TRAM1, TRAPPC8, TREML4, TRERF1, TRIM35,
TRIM41, TRMT61B, TRNAU1AP, TSEN34, TSPAN5, TSR2, TWF2, TWSG1, UBE4A, UFL1, ULK1, UNKL, UPP1, UQCC5, USP50, VMP1, VPS13B, VPS50, WAPL, WBP4, WDR41, WHAMM, WSB1, YIPF3, YPEL5,
ZBTB37, ZBTB6, ZFAT, ZFP1, ZNHIT6, ZNRF3

Experiment (factor, cell type, genome): MAFK MELCELLLINE MM9
